Chromosome 9
Rattus norvegicus, miEAA, miRBase Chromosomes mature

microRNAs (15):
rno-miR-133b-3p, rno-miR-133b-5p, rno-miR-149-3p, rno-miR-149-5p, rno-miR-206-3p, rno-miR-206-5p, rno-miR-26b-3p, rno-miR-26b-5p, rno-miR-30a-3p, rno-miR-30a-5p, rno-miR-30c-2-3p, rno-miR-30c-5p, rno-miR-375-3p, rno-miR-375-5p, rno-miR-7b
